Egg allergy
Homo sapiens, Human Phenotype Ontology gene annotations

Hypersensitivity in form of an adverse immune reaction against eggs.

Identifier: HP:0410328
Synonyms: Allergy to eggs; IgE-mediated egg allergy; Immunoglobulin E-mediated egg allergy
Parent terms: is a Food allergy

Genes with this phenotype in their diseases (1):
- SPINK5 (serine peptidase inhibitor Kazal type 5): Netherton syndrome (OMIM:256500, 6/6)
